# auxotrophy (D-mannose)

Organism: Saccharomyces cerevisiae S288C
Source: Saccharomyces Genome Database phenotype annotations

Genes whose perturbation gives this phenotype (1):
- PMI40 (mannose-6-phosphate isomerase PMI40): null, classical genetics PMID:1377774

Parent terms: is a auxotrophy
